# endoderm development

Organism: Sus scrofa
Source: Gene Ontology annotations
Aspect: biological process
Evidence codes: IEA electronic annotation

The process whose specific outcome is the progression of the endoderm over time, from its formation to the mature structure. The endoderm is the innermost germ layer that develops into the gastrointestinal tract, the lungs and associated tissues.

Genes annotated directly (2):
- MIXL1 (Mix paired-like homeobox): involved in, IEA
- SOX17 (SRY-box transcription factor 17): involved in, IEA

Further genes annotated to more specific terms (33):
BRD3, COL11A1, COL12A1, COL4A2, COL6A1, CTR9, DUSP1, DUSP2, DUSP4, DUSP5, EOMES, FN1, HMGA2, INHBA, ITGA5, ITGA7, ITGAV, ITGB2, ITGB5, LAMA3, LAMB1, LAMB3, LEO1, MMP14, MMP15,
MMP2, MMP8, MMP9, NODAL, SETD2, SMIM43, SOX7, VTN

Identifier: GO:0007492
Parent terms: is a tissue development; is a animal gross anatomical part developmental process
Child terms with annotated genes: endoderm formation (34); mesendoderm development (2)
